# Y cell

Organism: Caenorhabditis elegans
Source: Alliance of Genome Resources curated wild-type expression

Rectal cell at hatching, becomes PDA in hermaphrodite, postembryonic blast cell in male

Genes expressed here (20):
- ceh-6 (Homeobox protein ceh-6): (Nematoda Life Stage, immunohistochemistry) PMID:11171402
- cye-1 (G1/S-specific cyclin-E): (Nematoda Life Stage, immunohistochemistry) PMID:12606285
- egl-20 (Protein Wnt): (Nematoda Life Stage, RNA in situ) PMID:21653614
- egl-26 (Egg-laying defective protein 26): (Nematoda Life Stage, in situ reporter) PMID:11784109
- egl-27 (Egg-laying defective protein 27;GATA-type domain-containing protein): (Nematoda Life Stage, in situ reporter) PMID:22493276
- egl-5 (Homeobox protein egl-5): (Nematoda Life Stage, immunohistochemistry) PMID:10049576; (Nematoda Life Stage, in situ reporter) PMID:8101474
- exp-1 (Gamma-aminobutyric acid receptor exp-1): (larva Ce, in situ reporter) PMID:28041904
- hst-3.1 (Sulfotransferase domain-containing protein): (Nematoda Life Stage, in situ reporter) PMID:23451335
- jmjd-3.1 (JmjC domain-containing protein;Lysine-specific demethylase jmjd-3.1): (Nematoda Life Stage, in situ reporter) PMID:25124442
- lin-44 (Abnormal cell lineage protein 44): (Nematoda Life Stage, RNA in situ) PMID:21653614
- mom-2 (Protein mom-2): (Nematoda Life Stage, in situ reporter) PMID:19154732
- pak-1 (Serine/threonine-protein kinase pak-1): (Nematoda Life Stage, in situ reporter) PMID:9535804
- peb-1 (FLYWCH-type zinc finger-containing protein peb-1): (Nematoda Life Stage, immunohistochemistry) PMID:15581870
- pezo-1 (Piezo-type mechanosensitive ion channel component 1): (Nematoda Life Stage, in situ reporter) PMID:35100363
- ref-2 (Zinc finger transcription factor ref-2): (Nematoda Life Stage, immunohistochemistry) PMID:12091304; (Nematoda Life Stage, in situ reporter) PMID:19386265
- sem-4 (Spalt-like protein sem-4): (Nematoda Life Stage, in situ reporter) PMID:18308937
- set-2 (Histone-lysine N-methyltransferase set-2): (Nematoda Life Stage, in situ reporter) PMID:25124442
- sox-2 (HMG box domain-containing protein;Transcription factor sox-2): (Nematoda Life Stage, RNA in situ) PMID:26153233
- srx-4 (G-protein coupled receptors family 1 profile domain-containing protein): (Nematoda Life Stage, in situ reporter) PMID:29293491
- wdr-5.1 (WD repeat-containing protein wdr-5.1): (Nematoda Life Stage, in situ reporter) PMID:25124442

Identifier: WBbt:0004578
Parent terms: is a blast cell; is a rectal epithelial cell; part of rectal epithelium
